Organism: Bos taurus
Source: Gene Ontology annotations
Aspect: biological process
Evidence codes: IEA electronic annotation

Genes annotated directly (1):
- MYOCD (myocardin): involved in, IEA

GO term: regulation of phenotypic switching
Any process that modulates the frequency, rate or extent of phenotypic switching.
Identifier: GO:1900239
Parent terms: is a regulation of cellular process
Regulates: regulates phenotypic switching
